Organism: Mus musculus
Source: Mouse Genome Informatics, Mammalian Phenotype annotations of single-gene genotypes

Genes whose perturbation gives this phenotype (7):
- Nfatc1 (nuclear factor of activated T cells, cytoplasmic, calcineurin dependent 1): Nfatc1<tm1Glm>/Nfatc1<tm1Glm> PMID:15166096
- vsd: vsd/vsd PMID:15548583
- Ptcra (pre T cell antigen receptor alpha): pta/pta PMID:15548583
- tga: tga/tga PMID:15548583
- Gja1 (gap junction protein, alpha 1): Gja1<W45X>/Gja1<W45X> PMID:15548583
- Sema3c (sema domain, immunoglobulin domain (Ig), short basic domain, secreted, (semaphorin) 3C): Sema3c<L605P>/Sema3c<L605P> PMID:15548583
- Lox (lysyl oxidase): Lox<tm1Soin>/Lox<tm1Soin> PMID:12417550

Further genes annotated to more specific terms (13):
- Abcc9 (ATP-binding cassette, sub-family C member 9)
- Adamts19 (ADAM metallopeptidase with thrombospondin type 1 motif 19)
- Cplane1 (ciliogenesis and planar polarity effector 1)
- Ctsl (cathepsin L)
- Egfr (epidermal growth factor receptor)
- Galnt1 (polypeptide N-acetylgalactosaminyltransferase 1)
- Hey2 (hairy/enhancer-of-split related with YRPW motif 2)
- Idua (iduronidase, alpha-L)
- Kcnj8 (potassium inwardly-rectifying channel, subfamily J, member 8)
- Klf3 (Kruppel-like transcription factor 3 (basic))
- Mus81 (MUS81 structure-specific endonuclease subunit)
- Pcnt (pericentrin (kendrin))
- Plce1 (phospholipase C, epsilon 1)

Phenotype: semilunar valve regurgitation
the backward reflux of blood through the semilunar valve(s), due to insufficiency caused by disease, aging or congenital malformation
Identifier: MP:0006049
Synonyms: semi-lunar valve insufficiency; semi-lunar valve regurgitation; semilunar valve insufficiency
Parent terms: is a cardiac valve regurgitation
Child terms with annotated genes: aortic valve regurgitation (12); pulmonary valve regurgitation (2)
